Organism: Mus musculus
Source: Alliance of Genome Resources disease annotations
Evidence codes: IEA electronic annotation

Associated genes (1):
- Tph2 (tryptophan hydroxylase 2): marker via orthology, IEA based on Tph2 (Rno)

Disease: premenstrual tension
A combination of distressing physical, psychologic, or behavioral changes that occur during the luteal phase of the menstrual cycle. Symptoms of PMS are diverse (such as pain, water-retention, anxiety, cravings, and depression) and they diminish markedly 2 or 3 days after the initiation of menses.
Identifier: DOID:727
Synonyms: Premenstrual Syndrome; Premenstrual Tensions
Parent terms: is a female reproductive system disease; is a Menstruation Disturbances
